Disease: myositis
Species: Danio rerio
Database: Alliance of Genome Resources disease annotations
Description: A myopathy characterized by muscle inflammation.
Identifier: DOID:633
Synonyms: focal myositides; Focal Myositis; Idiopathic Inflammatory Myopathies; Idiopathic Inflammatory Myopathy; Idiopathic Inflammatory Myositis; Infectious Myositides
Parent terms: is a myopathy; is a Inflammation
Child terms with annotated genes: polymyositis (63); inclusion body myositis (40); fibromyalgia (34); myositis ossificans (1); tendinitis (5)
Evidence codes: IEA electronic annotation

Associated genes (24):
- mhc1zfa (major histocompatibility complex class I ZFA): implicated via orthology, IEA based on H2-K1 (Mmu)
- mhc2dab (major histocompatibility complex class II DAB gene): implicated via orthology, IEA based on HLA-DQB1 (Hsa), HLA-DRB1 (Hsa)
- mhc2dga (major histocompatibility complex class II DGA gene): implicated via orthology, IEA based on HLA-DQA1 (Hsa)
- mhc2dgb (major histocompatibility complex class II DGB gene): implicated via orthology, IEA based on HLA-DQB1 (Hsa), HLA-DRB1 (Hsa)
- il1fma (interleukin-1 family member A): marker via orthology, IEA based on IL1RN (Hsa)
- ptpn22 (protein tyrosine phosphatase non-receptor type 22): implicated via orthology, IEA based on PTPN22 (Hsa)
- mhc1zea (major histocompatibility complex class I ZEA): implicated via orthology, IEA based on H2-K1 (Mmu)
- mhc2dbb (major histocompatibility complex class II DBB gene): implicated via orthology, IEA based on HLA-DQB1 (Hsa), HLA-DRB1 (Hsa)
- mhc1zja (major histocompatibility complex class I ZJA): implicated via orthology, IEA based on H2-K1 (Mmu)
- srsf1a (serine and arginine rich splicing factor 1a): marker via orthology, IEA based on SRSF1 (Hsa)
- mhc1uba (major histocompatibility complex class I UBA): implicated via orthology, IEA based on H2-K1 (Mmu)
- mhc2daa (major histocompatibility complex class II DAA gene): implicated via orthology, IEA based on HLA-DQA1 (Hsa)
- zgc:123107 (zgc:123107): implicated via orthology, IEA based on HLA-DQA1 (Hsa)
- tnfa (tumor necrosis factor a (TNF superfamily, member 2)): marker via orthology, IEA based on TNF (Hsa)
- mhc1zca (major histocompatibility complex class I ZCA): implicated via orthology, IEA based on H2-K1 (Mmu)
- mhc1zda (major histocompatibility complex class I ZDA): implicated via orthology, IEA based on H2-K1 (Mmu)
- mhc2d8.45b1 (major histocompatibility complex class II d8.45b1): implicated via orthology, IEA based on HLA-DQB1 (Hsa), HLA-DRB1 (Hsa)
- si:busm1-194e12.8 (si:busm1-194e12.8): implicated via orthology, IEA based on HLA-DQA1 (Hsa)
- mhc1zba (major histocompatibility complex class I ZBA): implicated via orthology, IEA based on H2-K1 (Mmu)
- srsf1b (serine and arginine rich splicing factor 1b): marker via orthology, IEA based on SRSF1 (Hsa)
- tnfb (tumor necrosis factor b (TNF superfamily, member 2)): marker via orthology, IEA based on TNF (Hsa)
- hgfb (hepatocyte growth factor b): marker via orthology, IEA based on HGF (Hsa)
- mhc2dcb (major histocompatibility complex class II DCB gene): implicated via orthology, IEA based on HLA-DQB1 (Hsa), HLA-DRB1 (Hsa)
- hgfa (hepatocyte growth factor a): marker via orthology, IEA based on HGF (Hsa)

Further genes annotated to more specific terms (93):
- aars2 (alanyl-tRNA synthetase 2, mitochondrial (putative))
- angptl2a (angiopoietin like 2a)
- angptl2b (angiopoietin like 2b)
- anxa11a (annexin A11a)
- anxa11b (annexin A11b)
- appa (amyloid beta precursor protein a)
- appb (amyloid beta precursor protein b)
- bfb (complement component bfb)
- bmp4 (bone morphogenetic protein 4)
- c3a.1 (complement C3a, tandem duplicate 1)
- c3a.2 (complement C3a, tandem duplicate 2)
- c3a.3 (complement C3a, tandem duplicate 3)
- c3a.4 (complement C3a, tandem duplicate 4)
- c3a.6 (complement C3a, tandem duplicate 6)
- c3b.1 (complement C3b, tandem duplicate 1)
- c3b.2 (complement C3b, tandem duplicate 2)
- cat (catalase)
- ccl38.1 (chemokine (C-C motif) ligand 38, duplicate 1)
- ccl38.6 (chemokine (C-C motif) ligand 38, duplicate 6)
- ccn2a (cellular communication network factor 2a)
- ccr11.1 (chemokine (C-C motif) receptor 11.1)
- ccr2 (C-C motif chemokine receptor 2)
- cd36 (CD36 molecule (CD36 blood group))
- cd40 (CD40 molecule, TNF receptor superfamily member 5)
- cd40lg (CD40 ligand)
- cfb (complement factor B)
- cfbl (complement factor b, like)
- clu (clusterin)
- comta (catechol-O-methyltransferase a)
- comtb (catechol-O-methyltransferase b)
- csnk1a1 (casein kinase 1, alpha 1)
- dag1 (dystroglycan 1)
- egf (epidermal growth factor)
- elna (elastin a)
- elnb (elastin b)
- fas (Fas cell surface death receptor)
- fmoda (fibromodulin a)
- fmodb (fibromodulin b)
- gne (glucosamine (UDP-N-acetyl)-2-epimerase/N-acetylmannosamine kinase)
- gstm.1 (glutathione S-transferase mu, tandem duplicate 1)
- gstm.2 (glutathione S-transferase mu tandem duplicate 2)
- havcr2 (hepatitis A virus cellular receptor 2)
- hbl1 (hexose-binding lectin 1)
- hbl2 (hexose-binding lectin 2)
- hbl4 (hexose-binding lectin 4)
- hnrnpa1a (heterogeneous nuclear ribonucleoprotein A1a)
- hnrnpa1b (heterogeneous nuclear ribonucleoprotein A1b)
- hnrnpa3 (heterogeneous nuclear ribonucleoprotein A3)
- hnrnpaba (heterogeneous nuclear ribonucleoprotein A/Ba)
- ifng1 (interferon gamma 1)
- ifng1r (interferon gamma related)
- il4 (interleukin 4)
- lrp5 (low density lipoprotein receptor-related protein 5)
- lta (lymphotoxin alpha (TNF superfamily, member 1))
- mbl2 (mannose binding lectin 2)
- mhc1uma (major histocompatibility complex class I UMA)
- mmp9 (matrix metallopeptidase 9)
- msi1b (musashi RNA binding protein 1b)
- msi2a (musashi RNA-binding protein 2a)
- msi2b (musashi RNA-binding protein 2b)
- myh6 (myosin, heavy chain 6, cardiac muscle, alpha)
- myh7 (myosin heavy chain 7)
- myh7l (myosin heavy chain 7-like)
- myhb (myosin, heavy chain b)
- myhc4 (myosin heavy chain 4)
- myhz1.1 (myosin, heavy polypeptide 1.1, skeletal muscle)
- myhz1.1l (myosin, heavy polypeptide 1.1, like)
- myhz1.2 (myosin, heavy polypeptide 1.2, skeletal muscle)
- myhz1.3 (myosin, heavy polypeptide 1.3, skeletal muscle)
- myhz2 (myosin, heavy polypeptide 2, fast muscle specific)
- otulina (OTU deubiquitinase with linear linkage specificity a)
- otulinb (OTU deubiquitinase with linear linkage specificity b)
- pms1 (PMS1 homolog 1, mismatch repair system component)
- postna (periostin, osteoblast specific factor a)
- psmc5 (proteasome 26S subunit, ATPase 5)
- robo1 (roundabout, axon guidance receptor, homolog 1 (Drosophila))
- slit2 (slit homolog 2 (Drosophila))
- smyhc1 (slow myosin heavy chain 1)
- smyhc2 (slow myosin heavy chain 2)
- smyhc3 (slow myosin heavy chain 3)
- sod2 (superoxide dismutase 2, mitochondrial)
- stat4 (signal transducer and activator of transcription 4)
- thbd (thrombomodulin)
- tlr2 (toll-like receptor 2)
- tlr4ba (toll-like receptor 4b, duplicate a)
- tlr9 (toll-like receptor 9)
- tnfrsf1a (tumor necrosis factor receptor superfamily, member 1a)
- tnfrsf1b (tumor necrosis factor receptor superfamily, member 1B)
- tubg1 (tubulin, gamma 1)
- vcp (valosin containing protein)
- vdra (vitamin D receptor a)
- vdrb (vitamin D receptor b)
- zgc:136908 (zgc:136908)
